kynurenic acid biosynthetic process
Rattus norvegicus, Gene Ontology annotations

The chemical reactions and pathways resulting in the formation of kynurenic acid, 4-hydroxyquinoline-2-carboxylic acid.

Identifier: GO:0034276
Synonyms: 4-hydroxyquinoline-2-carboxylic acid biosynthetic process; kynurenic acid anabolism; kynurenic acid biosynthesis; kynurenic acid synthesis
Parent terms: is a kynurenic acid metabolic process; is a monocarboxylic acid biosynthetic process
Aspect: biological process
Evidence codes: IMP mutant phenotype; ISO sequence orthology

Genes annotated directly (3):
- Ido1 (indoleamine 2,3-dioxygenase 1): acts upstream of or within, ISO
- Kmo (kynurenine 3-monooxygenase): involved in, IMP PMID:15829251
- Kyat3 (kynurenine aminotransferase 3): involved in, ISO
